GO term: phosphatidylethanolamine flippase activity
Species: Schizosaccharomyces pombe
Database: Gene Ontology annotations
Description: Catalysis of the movement of phosphatidylethanolamine from the exoplasmic to the cytosolic leaflet of a membrane, using energy from the hydrolysis of ATP.
Identifier: GO:0090555
Synonyms: phosphatidylethanolamine flippase activity (exoplasmic to cytosolic leaflet)
Parent terms: is a glycerophospholipid flippase activity
Aspect: molecular function
Evidence codes: ISS sequence or structural similarity

Genes annotated directly (3):
- dnf2 (phospholipid-transporting ATPase): enables, ISS
- neo1 (flippase Neo1): enables, ISS
- SPOM_SPAC4F10.16C (P-type ATPase): enables, ISS
